# peptidyl-proline 4-dioxygenase activity

Organism: Drosophila melanogaster
Source: Gene Ontology annotations
Aspect: molecular function
Evidence codes: IEA electronic annotation

Catalysis of the reaction: peptidyl L-proline + 2-oxoglutarate + O2 = peptidyl trans-4-hydroxy-L-proline + succinate + CO2.

Genes annotated directly: enables, IEA (20):
CG15539, CG15864, CG18233, CG18234, CG18749, CG31013, CG31016, CG31524, CG32199, CG32201, CG34345, CG9698, PH4alphaEFB, PH4alphaMP, PH4alphaNE1, PH4alphaNE2, PH4alphaNE3, PH4alphaPV, PH4alphaSG1, PH4alphaSG2

Further genes annotated to more specific terms (6):
CG11828 CG18231 CG31021 CG31371 CG4174 Hph

Identifier: GO:0031545
Parent terms: is a peptidyl-proline dioxygenase activity
Child terms with annotated genes: procollagen-proline 4-dioxygenase activity (25); hypoxia-inducible factor-proline dioxygenase activity (1)
